Organism: Nakaseomyces glabratus CBS 138
Source: Gene Ontology annotations
Aspect: biological process
Evidence codes: IEA electronic annotation

Genes annotated directly (2):
- SCS7 (fatty acid alpha-hydroxylase): acts upstream of or within, IEA
- SUR2 (sphingosine hydroxylase): acts upstream of or within, IEA

Further genes annotated to more specific terms (1):
CAGL0M05621g

GO term: mannosyl-inositol phosphorylceramide metabolic process
The chemical reactions and pathways involving mannosyl-inositol phosphorylceramide, any lipid with a phosphodiester bridge between an inositol residue and the ceramide group which contains a phosphoryl (-P(O)=) groups and a mannose derivative.
Identifier: GO:0006675
Synonyms: mannose inositol phosphoceramide metabolic process; mannose inositol phosphoceramide metabolism; mannose-inositol-P-ceramide (MIPC) metabolic process; mannose-inositol-P-ceramide (MIPC) metabolism; mannosyl-inositol-phosphorylceramide metabolism; MIPC metabolic process
Parent terms: is a inositol phosphoceramide metabolic process; is a glycosphingolipid metabolic process
Child terms with annotated genes: mannosyl-inositol phosphorylceramide biosynthetic process (1)
